Organism: Homo sapiens
Source: Enrichr library Enrichr Users Contributed Lists 2020
Set type: gene lists contributed by users
Resource: https://maayanlab.cloud/Enrichr

Genes (33):
- KDR (kinase insert domain receptor)
- NOTCH3 (notch receptor 3)
- HIF1A (hypoxia inducible factor 1 subunit alpha)
- PDGFRB (platelet derived growth factor receptor beta)
- VEGFC (vascular endothelial growth factor C)
- FGF1 (fibroblast growth factor 1)
- FGFR2 (fibroblast growth factor receptor 2)
- EPHA2 (EPH receptor A2)
- ANGPT2 (angiopoietin 2)
- VEGFB (vascular endothelial growth factor B)
- SRC (SRC proto-oncogene, non-receptor tyrosine kinase)
- NOTCH4 (notch receptor 4)
- CREBBP (CREB binding lysine acetyltransferase)
- VEGFA (vascular endothelial growth factor A)
- TEK (TEK receptor tyrosine kinase)
- MAPK14 (mitogen-activated protein kinase 14)
- PDGFB (platelet derived growth factor subunit B)
- PTK2 (protein tyrosine kinase 2)
- FGFR1 (fibroblast growth factor receptor 1)
- ETS1 (ETS proto-oncogene 1, transcription factor)
- FLT1 (fms related receptor tyrosine kinase 1)
- FGF2 (fibroblast growth factor 2)
- NOS3 (nitric oxide synthase 3)
- PDGFRA (platelet derived growth factor receptor alpha)
- MMP9 (matrix metallopeptidase 9)
- NOTCH1 (notch receptor 1)
- PIK3CA (phosphatidylinositol-4,5-bisphosphate 3-kinase catalytic subunit alpha)
- AKT1 (AKT serine/threonine kinase 1)
- PLCG1 (phospholipase C gamma 1)
- EPHB1 (EPH receptor B1)
- NOTCH2 (notch receptor 2)
- ANGPT1 (angiopoietin 1)
- ARNT (aryl hydrocarbon receptor nuclear translocator)

Gene list: Role In Tumor Angiogenesis
